Organism: Rattus norvegicus
Source: TransmiR v3, ChIP-seq

Level 1: binding at a predicted promoter (30):
rno-let-7c-1, rno-let-7i, rno-mir-122b, rno-mir-128-2, rno-mir-129-1, rno-mir-151, rno-mir-153, rno-mir-17-1, rno-mir-18a, rno-mir-1949, rno-mir-19a, rno-mir-19b-1, rno-mir-20a, rno-mir-2985, rno-mir-320, rno-mir-337, rno-mir-3473, rno-mir-540, rno-mir-6316, rno-mir-6321, rno-mir-6322, rno-mir-6329, rno-mir-665, rno-mir-678, rno-mir-802,
rno-mir-92a-1, rno-mir-92b, rno-mir-99a, rno-mir-9a-1, rno-mir-9b-2

Level 2: binding at a promoter supported by high-throughput data (17):
rno-let-7f-2, rno-mir-1843b, rno-mir-207, rno-mir-21, rno-mir-297, rno-mir-3064, rno-mir-3120, rno-mir-338, rno-mir-3541, rno-mir-3542-2, rno-mir-3558, rno-mir-423, rno-mir-664-2, rno-mir-761, rno-mir-874, rno-mir-877, rno-mir-98

Transcription factor: Arnt (aryl hydrocarbon receptor nuclear translocator)
